substance-related disorder
Caenorhabditis elegans, Alliance of Genome Resources disease annotations

A disease of mental health involving the abuse or dependence on a substance that is ingested in order to produce a high, alter one's senses, or otherwise affect functioning.

Identifier: DOID:303
Synonyms: organic mental disorders, substance induced; PSAB; substance-related disorders; substance use disorder; substance use disorders
Parent terms: is a disease of mental health; is a Chemically-Induced Disorders
Child terms with annotated genes: withdrawal disorder (83); substance abuse (265); substance-induced psychosis (58); Alcohol-Related Disorders (456); Narcotic-Related Disorders (115); Cocaine-Related Disorders (79); neonatal abstinence syndrome (41); substance dependence (270)
Further genes annotated only to more specific terms: 422
Evidence codes: IEA electronic annotation

Associated genes (129):
- aat-4 (Amino acid transporter): implicated via orthology, IEA based on Slc7a11 (Rno)
- aat-9 (Amino acid transporter): implicated via orthology, IEA based on Slc7a11 (Rno)
- ace-1 (Acetylcholinesterase 1): marker via orthology, IEA based on Ache (Rno)
- ace-3 (Carboxylic ester hydrolase): marker via orthology, IEA based on Ache (Rno)
- ace-4 (Carboxylic ester hydrolase): marker via orthology, IEA based on Ache (Rno)
- acr-10 (AcetylCholine Receptor): marker via orthology, IEA based on Chrna7 (Rno)
- acr-11 (AcetylCholine Receptor): marker via orthology, IEA based on Chrna7 (Rno)
- acr-14 (AcetylCholine Receptor): marker via orthology, IEA based on Chrna7 (Rno)
- acr-15 (Acetylcholine receptor subunit alpha-type acr-15): marker via orthology, IEA based on Chrna7 (Rno)
- acr-16 (Acetylcholine receptor subunit alpha-type acr-16): marker via orthology, IEA based on Chrna7 (Rno)
- acr-19 (AcetylCholine Receptor): marker via orthology, IEA based on Chrna7 (Rno)
- acr-25 (AcetylCholine Receptor): marker via orthology, IEA based on Chrna7 (Rno)
- acr-7 (Acetylcholine receptor subunit alpha-type acr-7): marker via orthology, IEA based on Chrna7 (Rno)
- acr-9 (AcetylCholine Receptor): marker via orthology, IEA based on Chrna7 (Rno)
- adh-5 (Alcohol dehydrogenase class-3): marker via orthology, IEA based on Adh1c (Rno), Adh4 (Rno)
- alh-1 (Aldehyde dehydrogenase domain-containing protein;aldehyde dehydrogenase (NAD(+))): implicated via orthology, IEA based on ALDH2 (Hsa)
- alh-2 (Aldehyde dehydrogenase domain-containing protein): implicated via orthology, IEA based on ALDH2 (Hsa)
- C35A11.4 (Major facilitator superfamily (MFS) profile domain-containing protein): implicated via orthology, IEA based on Slc2a1 (Rno)
- C45B2.6 (phospholipase A2): marker via orthology, IEA based on Pla2g6 (Rno)
- cah-6 (Carbonic anhydrase): marker via orthology, IEA based on Ca3 (Rno)
- cat-1 (Major facilitator superfamily (MFS) profile domain-containing protein): marker via orthology, IEA based on Slc18a2 (Rno)
- ced-3 (Cell death protein 3 subunit p17): marker via orthology, IEA based on Casp3 (Rno), Casp8 (Rno)
- cha-1 (Choline O-acetyltransferase): marker via orthology, IEA based on Chat (Rno)
- csp-3 (Non-catalytic caspase homolog csp-3): marker via orthology, IEA based on Casp8 (Rno)
- cyp-14A1 (CYtochrome P450 family): marker via orthology, IEA based on Cyp2e1 (Rno)
- cyp-14A2 (CYtochrome P450 family): marker via orthology, IEA based on Cyp2e1 (Rno)
- cyp-14A4 (CYtochrome P450 family): marker via orthology, IEA based on Cyp2e1 (Rno)
- cyp-14A5 (CYtochrome P450 family): marker via orthology, IEA based on Cyp2e1 (Rno)
- cyp-23A1 (CYtochrome P450 family): marker via orthology, IEA based on Cyp2e1 (Rno) | implicated via orthology, IEA based on CYP2E1 (Hsa)
- cyp-33A1 (CYtochrome P450 family): marker via orthology, IEA based on Cyp2e1 (Rno) | implicated via orthology, IEA based on CYP2E1 (Hsa)
- cyp-33B1 (CYtochrome P450 family): marker via orthology, IEA based on Cyp2e1 (Rno) | implicated via orthology, IEA based on CYP2E1 (Hsa)
- cyp-33C1 (CYtochrome P450 family): implicated via orthology, IEA based on CYP2E1 (Hsa) | marker via orthology, IEA based on Cyp2e1 (Rno)
- cyp-33C11 (CYtochrome P450 family): marker via orthology, IEA based on Cyp2e1 (Rno) | implicated via orthology, IEA based on CYP2E1 (Hsa)
- cyp-33C12 (CYtochrome P450 family): implicated via orthology, IEA based on CYP2E1 (Hsa) | marker via orthology, IEA based on Cyp2e1 (Rno)
- cyp-33C2 (CYtochrome P450 family): implicated via orthology, IEA based on CYP2E1 (Hsa) | marker via orthology, IEA based on Cyp2e1 (Rno)
- cyp-33C3 (CYtochrome P450 family): implicated via orthology, IEA based on CYP2E1 (Hsa) | marker via orthology, IEA based on Cyp2e1 (Rno)
- cyp-33C4 (CYtochrome P450 family): implicated via orthology, IEA based on CYP2E1 (Hsa) | marker via orthology, IEA based on Cyp2e1 (Rno)
- cyp-33C5 (CYtochrome P450 family): marker via orthology, IEA based on Cyp2e1 (Rno) | implicated via orthology, IEA based on CYP2E1 (Hsa)
- cyp-33C6 (CYtochrome P450 family): marker via orthology, IEA based on Cyp2e1 (Rno) | implicated via orthology, IEA based on CYP2E1 (Hsa)
- cyp-33C7 (CYtochrome P450 family): marker via orthology, IEA based on Cyp2e1 (Rno) | implicated via orthology, IEA based on CYP2E1 (Hsa)
- cyp-33C8 (CYtochrome P450 family): marker via orthology, IEA based on Cyp2e1 (Rno) | implicated via orthology, IEA based on CYP2E1 (Hsa)
- cyp-33C9 (CYtochrome P450 family): implicated via orthology, IEA based on CYP2E1 (Hsa) | marker via orthology, IEA based on Cyp2e1 (Rno)
- cyp-33D1 (CYtochrome P450 family): implicated via orthology, IEA based on CYP2E1 (Hsa)
- cyp-33D3 (CYtochrome P450 family): implicated via orthology, IEA based on CYP2E1 (Hsa)
- cyp-33E1 (CYtochrome P450 family): implicated via orthology, IEA based on CYP2E1 (Hsa) | marker via orthology, IEA based on Cyp2e1 (Rno)
- cyp-33E2 (CYtochrome P450 family): implicated via orthology, IEA based on CYP2E1 (Hsa) | marker via orthology, IEA based on Cyp2e1 (Rno)
- cyp-34A1 (CYtochrome P450 family): implicated via orthology, IEA based on CYP2E1 (Hsa) | marker via orthology, IEA based on Cyp2e1 (Rno)
- cyp-34A10 (CYtochrome P450 family): implicated via orthology, IEA based on CYP2E1 (Hsa) | marker via orthology, IEA based on Cyp2e1 (Rno)
- cyp-34A2 (CYtochrome P450 family): implicated via orthology, IEA based on CYP2E1 (Hsa) | marker via orthology, IEA based on Cyp2e1 (Rno)
- cyp-34A5 (CYtochrome P450 family): implicated via orthology, IEA based on CYP2E1 (Hsa) | marker via orthology, IEA based on Cyp2e1 (Rno)
- cyp-34A6 (CYtochrome P450 family): marker via orthology, IEA based on Cyp2e1 (Rno) | implicated via orthology, IEA based on CYP2E1 (Hsa)
- cyp-34A7 (CYtochrome P450 family): marker via orthology, IEA based on Cyp2e1 (Rno) | implicated via orthology, IEA based on CYP2E1 (Hsa)
- cyp-34A8 (CYtochrome P450 family): implicated via orthology, IEA based on CYP2E1 (Hsa) | marker via orthology, IEA based on Cyp2e1 (Rno)
- cyp-34A9 (CYtochrome P450 family): marker via orthology, IEA based on Cyp2e1 (Rno) | implicated via orthology, IEA based on CYP2E1 (Hsa)
- cyp-35A1 (CYtochrome P450 family): implicated via orthology, IEA based on CYP2E1 (Hsa) | marker via orthology, IEA based on Cyp2e1 (Rno)
- cyp-35A2 (CYtochrome P450 family): implicated via orthology, IEA based on CYP2E1 (Hsa) | marker via orthology, IEA based on Cyp2e1 (Rno)
- cyp-35A3 (CYtochrome P450 family): implicated via orthology, IEA based on CYP2E1 (Hsa) | marker via orthology, IEA based on Cyp2e1 (Rno)
- cyp-35A4 (CYtochrome P450 family): marker via orthology, IEA based on Cyp2e1 (Rno) | implicated via orthology, IEA based on CYP2E1 (Hsa)
- cyp-35A5 (CYtochrome P450 family): implicated via orthology, IEA based on CYP2E1 (Hsa) | marker via orthology, IEA based on Cyp2e1 (Rno)
- cyp-35B1 (CYtochrome P450 family): implicated via orthology, IEA based on CYP2E1 (Hsa) | marker via orthology, IEA based on Cyp2e1 (Rno)
- cyp-35B2 (CYtochrome P450 family): implicated via orthology, IEA based on CYP2E1 (Hsa) | marker via orthology, IEA based on Cyp2e1 (Rno)
- cyp-35B3 (CYtochrome P450 family): implicated via orthology, IEA based on CYP2E1 (Hsa) | marker via orthology, IEA based on Cyp2e1 (Rno)
- cyp-35C1 (CYtochrome P450 family): implicated via orthology, IEA based on CYP2E1 (Hsa) | marker via orthology, IEA based on Cyp2e1 (Rno)
- cyp-35D1 (putative cytochrome P450 cyp-35D1): implicated via orthology, IEA based on CYP2E1 (Hsa) | marker via orthology, IEA based on Cyp2e1 (Rno)
- cyp-36A1 (putative cytochrome P450 CYP36A1): marker via orthology, IEA based on Cyp2e1 (Rno) | implicated via orthology, IEA based on CYP2E1 (Hsa)
- dach-1 (CYtochrome P450 family): marker via orthology, IEA based on Cyp2e1 (Rno) | implicated via orthology, IEA based on CYP2E1 (Hsa)
- daf-18 (Phosphatidylinositol 3,4,5-trisphosphate 3-phosphatase and dual-specificity protein phosphatase daf-18): implicated via orthology, IEA based on Pten (Rno)
- daf-9 (3-ketosteroid oxygenase;Cytochrome P450): marker via orthology, IEA based on Cyp2e1 (Rno)
- dop-1 (Dopamine receptor 1): marker via orthology, IEA based on Drd1 (Rno)
- dop-2 (Dopamine receptor 2): marker via orthology, IEA based on Drd2 (Rno), Drd3 (Rno) | implicated via orthology, IEA based on Drd2 (Rno)
- eat-2 (Neuronal acetylcholine receptor subunit eat-2): marker via orthology, IEA based on Chrna7 (Rno)
- egrh-1 (Early growth response factor homolog 1): marker via orthology, IEA based on Egr1 (Rno)
- egrh-2 (C2H2-type domain-containing protein): marker via orthology, IEA based on Egr1 (Rno)
- F53E2.2 (Actin-depolymerizing factor 1): marker via orthology, IEA based on Cfl1 (Rno)
- F53H8.3 (Major facilitator superfamily (MFS) profile domain-containing protein): implicated via orthology, IEA based on Slc2a1 (Rno)
- F59F5.3 (Protein kinase domain-containing protein): marker via orthology, IEA based on Csf1r (Rno)
- faah-1 (Fatty acid amide hydrolase 1): implicated via orthology, IEA based on FAAH (Hsa)
- faah-2 (fatty acid amide hydrolase): implicated via orthology, IEA based on FAAH (Hsa)
- faah-3 (Amidase domain-containing protein): implicated via orthology, IEA based on FAAH (Hsa)
- faah-4 (Monoglyceride lipase faah-4): implicated via orthology, IEA based on FAAH (Hsa)
- faah-5 (Amidase domain-containing protein): implicated via orthology, IEA based on FAAH (Hsa)
- faah-6 (Amidase domain-containing protein): implicated via orthology, IEA based on FAAH (Hsa)
- fdgt-1 (Facilitated glucose transporter protein 1): implicated via orthology, IEA based on Slc2a1 (Rno)
- gpx-1 (Glutathione peroxidase 1): marker via orthology, IEA based on Gpx4 (Rno)
- gpx-2 (Glutathione peroxidase;Glutathione peroxidase 2): marker via orthology, IEA based on Gpx4 (Rno)
- gpx-3 (Glutathione peroxidase 3): marker via orthology, IEA based on Gpx1 (Rno), Gpx3 (Rno)
- gpx-4 (Glutathione peroxidase): marker via orthology, IEA based on Gpx1 (Rno), Gpx3 (Rno)
- gpx-5 (Glutathione peroxidase): marker via orthology, IEA based on Gpx1 (Rno), Gpx3 (Rno)
- gpx-6 (Glutathione peroxidase): marker via orthology, IEA based on Gpx4 (Rno)
- gpx-7 (Glutathione peroxidase): marker via orthology, IEA based on Gpx4 (Rno)
- grk-1 (G protein-coupled receptor kinase 1): marker via orthology, IEA based on GRK5 (Hsa)
- grk-2 (G protein-coupled receptor kinase 2): marker via orthology, IEA based on GRK2 (Hsa), GRK3 (Hsa)
- gsk-3 (Glycogen synthase kinase-3): implicated via orthology, IEA based on Gsk3b (Rno)
- gta-1 (putative 4-aminobutyrate aminotransferase, mitochondrial): implicated via orthology, IEA based on Abat (Rno)
- hda-1 (Histone deacetylase 1): marker via orthology, IEA based on Hdac1 (Rno)
- hda-3 (Histone deacetylase): marker via orthology, IEA based on Hdac1 (Rno)
- hmg-1.2 (High mobility group protein 1.2): marker via orthology, IEA based on Hmgb1 (Rno)
- ipla-2 (Intracellular phospholipase A2): marker via orthology, IEA based on Pla2g6 (Rno)
- ipla-3 (Phospholipase A(2);phospholipase A2): marker via orthology, IEA based on Pla2g6 (Rno)
- jun-1 (BZIP domain-containing protein;Transcription factor jun-1): marker via orthology, IEA based on Jun (Rno)
- lgc-10 (Neur_chan_LBD domain-containing protein): implicated via orthology, IEA based on HTR3B (Hsa)
- lgc-11 (Neur_chan_LBD domain-containing protein): implicated via orthology, IEA based on HTR3B (Hsa)
- lgc-12 (Ligand-Gated ion Channel): implicated via orthology, IEA based on HTR3B (Hsa)
- lgc-13 (Neurotransmitter-gated ion-channel ligand-binding domain-containing protein): implicated via orthology, IEA based on HTR3B (Hsa)
- lgc-16 (Neurotransmitter-gated ion-channel ligand-binding domain-containing protein): implicated via orthology, IEA based on HTR3B (Hsa)
- lgc-36 (Ligand-Gated ion Channel): marker via orthology, IEA based on Gabra1 (Rno), Gabra2 (Rno), Gabra3 (Rno), Gabra6 (Rno)
- lgc-37 (Ligand-Gated ion Channel): marker via orthology, IEA based on Gabra1 (Rno), Gabra2 (Rno), Gabra3 (Rno), Gabra6 (Rno)
- lgc-5 (Neurotransmitter-gated ion-channel ligand-binding domain-containing protein): implicated via orthology, IEA based on HTR3B (Hsa)
- lim-4 (LIM/homeobox protein lim-4): marker via orthology, IEA based on Lhx8 (Rno)
- lin-42 (PAS domain-containing protein;Period protein homolog lin-42): marker via orthology, IEA based on PER2 (Hsa)
- mgl-1 (G-protein coupled receptors family 3 profile domain-containing protein;putative metabotropic glutamate receptor mgl-1): implicated via orthology, IEA based on Grm2 (Rno)
- mgl-2 (G-protein coupled receptors family 3 profile domain-containing protein): marker via orthology, IEA based on Grm5 (Rno)
- mod-5 (Transporter): implicated via orthology, IEA based on SLC6A4 (Hsa)
- npr-24 (G-protein coupled receptors family 1 profile domain-containing protein): marker via orthology, IEA based on Oprk1 (Rno), Oprl1 (Rno) | implicated via orthology, IEA based on OPRL1 (Hsa), Oprk1 (Rno)
- npr-28 (G-protein coupled receptors family 1 profile domain-containing protein): implicated via orthology, IEA based on OPRL1 (Hsa)
- npr-9 (Galanin-like G-protein coupled receptor npr-9): implicated via orthology, IEA based on GALR1 (Hsa)
- parp-1 (Poly): marker via orthology, IEA based on Parp1 (Rno)
- pyp-1 (Inorganic pyrophosphatase 1): implicated via orthology, IEA based on PPA2 (Hsa)
- R09B5.11 (Facilitated glucose transporter homolog): implicated via orthology, IEA based on Slc2a1 (Rno)
- seb-3 (G_PROTEIN_RECEP_F2_4 domain-containing protein): marker via orthology, IEA based on Crhr1 (Rno)
- ser-1 (G-protein coupled receptors family 1 profile domain-containing protein): implicated via orthology, IEA based on Htr2c (Rno)
- set-11 (SET domain-containing protein): marker via orthology, IEA based on Ehmt2 (Rno)
- sir-2.1 (NAD-dependent protein deacetylase sir-2.1): marker via orthology, IEA based on Sirt1 (Rno)
- slo-1 (BK channel;Calcium-activated potassium channel slo-1): implicated via orthology, IEA based on slo (Dme)
- T07G12.2 (Solute carrier family 23 member 2): marker via orthology, IEA based on Slc23a2 (Rno)
- tol-1 (TIR domain-containing protein): marker via orthology, IEA based on Tlr4 (Rno)
- tph-1 (Biopterin-dependent aromatic amino acid hydroxylase family profile domain-containing protein): implicated via orthology, IEA based on TPH2 (Hsa)
- unc-17 (Vesicular acetylcholine transporter unc-17): marker via orthology, IEA based on Slc18a3 (Rno)
- Y37A1A.3 (Major facilitator superfamily (MFS) profile domain-containing protein): implicated via orthology, IEA based on Slc2a1 (Rno)
